Organism: Homo sapiens
Source: Rat Genome Database disease ontology annotations
Evidence codes: EXP inferred from experiment; IAGP association of genotype and phenotype

Genes annotated directly (1):
- SCN9A (sodium voltage-gated channel alpha subunit 9): EXP from CTD; IAGP from OMIM; IAGP from ClinVar PMID:19763161; 2 more

Disease: autosomal recessive congenital indifference to pain
A neuropathy characterized by complete absence of pain perception with no impairment of other sensory, motor, or autonomic modalities that has material basis in homozygous or compound heterozygous loss-of-function mutation in the SCN9A gene on chromosome 2q24. Hyposmia or anosmia is also common.
Identifier: DOID:0070688
Synonyms: asymbolia for pain; CHANNELOPATHY-ASSOCIATED CONGENITAL INSENSITIVITY TO PAIN, AUTOSOMAL RECESSIVE; CIP; Congenital Analgesia, Autosomal Recessive; congenital indifference to pain, autosomal recessive
Parent terms: is a autosomal recessive disease; is a neuropathy; is a Channelopathies; is a Congenital Pain Insensitivity
